GO term: Swr1 complex
Species: Mus musculus
Database: Gene Ontology annotations
Description: A multisubunit protein complex that is involved in chromatin remodeling. It is required for the incorporation of the histone variant H2AZ into chromatin. In S. cerevisiae, the complex contains Swr1p, a Swi2/Snf2-related ATPase, and 12 additional subunits.
Identifier: GO:0000812
Synonyms: SWR-C
Parent terms: is a histone deacetylase complex; is a INO80-type complex; part of nuclear chromosome
Aspect: cellular component
Evidence codes: IBA biological aspect of ancestor; IEA electronic annotation; ISO sequence orthology; ISS sequence or structural similarity

Genes annotated directly (6):
- Actr6 (ARP6 actin-related protein 6): part of, IBA; ISO
- Ep400 (E1A binding protein p400): part of, ISS; IBA; IEA; ISO
- Ruvbl1 (RuvB-like AAA ATPase 1): part of, ISS; IBA; IEA; ISO
- Ruvbl2 (RuvB-like AAA ATPase 2): part of, ISS; IBA; IEA; ISO
- Srcap (Snf2-related CREBBP activator protein): part of, IBA; IEA; ISO
- Trrap (transformation/transcription domain-associated protein): part of, ISS; ISO

Genes annotated directly: part of, IBA (4):
Vps72, Cfdp1, Dmap1, Znhit1

Genes annotated directly: part of, ISS; IEA; ISO (4):
- Kat5 (K(lysine) acetyltransferase 5)
- Brd8 (bromodomain containing 8)
- Ing3 (inhibitor of growth family, member 3)
- Anp32e (acidic nuclear phosphoprotein 32 family member E)
